# DMBA CTD 00007046

Organism: Homo sapiens
Source: Enrichr library DSigDB
Set type: genes related to a drug: targets, kinase assay hits, perturbation signatures and literature links
Resource: http://tanlab.ucdenver.edu/DSigDB/DSigDBv1.0/

Genes (74):
ABHD3, AHR, AKR7A2, APLNR, AR, ARHGDIB, ATAD5, AXL, BAX, BRCA1, CCL5, CDKN1A, CRABP2, CYP19A1, CYP1A1, CYP1A2, CYP1B1, CYP2C9, CYP2D6, CYP2S1, CYP3A4, DAZL, DDX4, DPYSL4, DRD2,
EMP1, EMP3, EPHX1, EPO, ESR1, FLNC, GAPDH, GLS, GMNN, HIF1A, HRAS, HSD17B10, HSPB1, IER5, ISG15, KIF1A, KRT80, LAMC2, LGALS7, MDM2, MDM4, MGMT, MR1, NETO2, NFE2L2,
NLRP3, NR1H4, NR1I2, NR3C1, OPRD1, OPRM1, PFKM, PLAU, PPARG, PPP2R1B, PRDM1, PROCR, RIPPLY3, RRM2B, RXRA, SFN, SOD2, SP1, STMN3, TNFRSF14, TNFSF9, TP53, TUBA4A, VEGFA
